Gene set: Middle_ear
Species: Homo sapiens
Database: Enrichr library Jensen TISSUES
Set type: genes or proteins expressed in a tissue or cell type
Resource: http://tissues.jensenlab.org/

Genes (38):
TUBE1, EYA1, MUC20, SIX5, MUC19, MUC5AC, FBXO11, DEFB4A, MUC8, MCAT, PGRMC1, TNF, IL1B, KRT10, TLR2, MUC2, SLC29A3, RTEL1-TNFRSF6B, CD40LG, KDM5D, CXCL8, A1BG, MTFMT, RHNO1, NOTCH1,
HOXA2, DOLK, CD79A, SALL1, RTEL1, A2ML1, BPIFA3, COCH, EYA4, MUC5B, SERPINA1, ALB, HTRA3
